Organism: Drosophila melanogaster
Source: FlyBase gene groups

Members (10):
CG2540, CG4306, Adsl, CG32196, Argl, CG10365, Tina-1, Pal1, Pal2, CG2811

Gene group: Amidine-lyases (AMIDLYA)
Identifier: FBgg0000867
Parent terms: subgroup of Carbon-nitrogen lyases (CNLYA)
